microRNA set: Pancreatic cancer
Species: Mus musculus
Database: miEAA, MNDR precursor

microRNAs (2):
mmu-mir-155, mmu-mir-31
